FAM124B (Homo sapiens): relations recorded in curated interaction databases

FAM124B interacts with ABI1 (IntAct/BioGRID) [PMID 32296183]; ABI3 (IntAct/BioGRID) [PMID 32296183]; ADAMTSL4 (IntAct/BioGRID) [PMID 25416956]; ARHGEF11 (BioGRID) [PMID 33961781]; BIRC7 (IntAct/BioGRID) [PMID 25416956]; BLZF1 (IntAct/BioGRID) [PMID 32296183]; CARD9 (IntAct/BioGRID) [PMID 25416956]; CCDC85B (IntAct/BioGRID/HPRD) [PMID 16189514]; CHD7 (IntAct) [PMID 23285124]; CHD8 (IntAct) [PMID 23285124]; CYSRT1 (IntAct/BioGRID) [PMID 32296183]; DRC12 (IntAct/BioGRID) [PMID 32296183]; EFEMP2 (IntAct/BioGRID/HPRD) [PMID 16189514]; EFHC2 (IntAct/BioGRID) [PMID 32296183]; ERAP1 (BioGRID) [PMID 33961781]; ESM1 (IntAct/BioGRID) [PMID 32296183]; FBXL13 (BioGRID) [PMID 29348145]; GIGYF1 (IntAct/BioGRID) [PMID 32296183]; GKAP1 (IntAct/BioGRID) [PMID 32296183]; GOLGA2 (IntAct/BioGRID) [PMID 25416956, 32296183]; GPRASP2 (IntAct/BioGRID) [PMID 32296183]; GPRASP3 (IntAct/BioGRID) [PMID 32296183]; GRB7 (IntAct/BioGRID) [PMID 32296183]; HSF2BP (IntAct/BioGRID) [PMID 32296183]; IHO1 (IntAct/BioGRID) [PMID 32296183].
FAM124B interacts with IKZF3 (IntAct/BioGRID) [PMID 32296183]; ISCA2 (IntAct/BioGRID) [PMID 32296183]; KCTD6 (IntAct/BioGRID) [PMID 25416956]; KCTD9 (IntAct/BioGRID) [PMID 25416956]; KIAA1958 (IntAct/BioGRID) [PMID 25416956]; KRT19 (IntAct/BioGRID) [PMID 25416956]; KRT31 (IntAct/BioGRID) [PMID 25416956, 32296183]; KRT40 (IntAct/BioGRID) [PMID 25416956]; KRTAP1-5 (IntAct/BioGRID) [PMID 32296183]; KRTAP10-3 (BioGRID) [PMID 25416956]; KRTAP10-7 (IntAct/BioGRID) [PMID 25416956]; KRTAP10-9 (IntAct/BioGRID) [PMID 25416956]; KRTAP5-9 (IntAct/BioGRID) [PMID 25416956]; KRTAP9-3 (IntAct/BioGRID) [PMID 32296183]; LHX3 (IntAct/BioGRID) [PMID 32296183]; LZTS2 (IntAct/BioGRID) [PMID 25416956]; MBD3L1 (IntAct/BioGRID) [PMID 32296183]; MDFI (IntAct/BioGRID/HPRD) [PMID 10688190, 16189514, 19060904, 19447967]; MIPOL1 (IntAct/BioGRID) [PMID 32296183]; MKRN3 (IntAct/BioGRID) [PMID 25416956]; MTUS2 (IntAct/BioGRID) [PMID 30886144, 32296183]; MYF5 (IntAct/BioGRID) [PMID 32296183]; MYH7 (BioGRID) [PMID 33961781]; NADK (IntAct/BioGRID) [PMID 32296183]; NOTCH2NLA (IntAct/BioGRID) [PMID 25416956].
FAM124B interacts with PAK5 (IntAct) [PMID 31515488]; RBPMS (IntAct/BioGRID) [PMID 25416956]; RINT1 (IntAct/BioGRID) [PMID 25416956]; RSPH3 (IntAct/BioGRID) [PMID 32296183]; SEPTIN14 (IntAct/BioGRID) [PMID 32296183]; SH2B2 (IntAct/BioGRID) [PMID 32296183]; SP7 (IntAct/BioGRID) [PMID 32296183]; SSX2IP (IntAct/BioGRID) [PMID 25416956]; TCF4 (IntAct/BioGRID) [PMID 25416956]; TLE5 (IntAct/BioGRID) [PMID 25416956, 32296183]; TRAF2 (IntAct/BioGRID) [PMID 32296183]; TRIM37 (IntAct/BioGRID/HPRD) [PMID 10688190, 16189514, 19447967]; TRIM42 (IntAct/BioGRID) [PMID 32296183]; TRIM54 (IntAct/BioGRID) [PMID 25416956]; TRIM8 (IntAct/BioGRID) [PMID 32296183]; TRIM9 (IntAct/BioGRID) [PMID 32296183]; TRIP6 (IntAct/BioGRID/HPRD) [PMID 16189514]; USHBP1 (IntAct/BioGRID) [PMID 25416956]; USP47 (BioGRID) [PMID 33961781]; USP54 (IntAct/BioGRID) [PMID 32296183]; WDR83 (IntAct/BioGRID) [PMID 32296183]; ZBED1 (IntAct/BioGRID) [PMID 32296183]; ZNF69 (IntAct/BioGRID) [PMID 32296183]; ZNF774 (IntAct/BioGRID) [PMID 32296183]; ZRANB1 (IntAct/BioGRID) [PMID 32296183].